Set: cellular response to cholesterol
Species: Homo sapiens
Database: Harmonizome dataset GO Biological Process Annotations
Description: Any process that results in a change in state or activity of a cell (in terms of movement, secretion, enzyme production, gene expression, etc.) as a result of a cholesterol stimulus. (Gene Ontology, GO_0071397)
Link: http://amigo.geneontology.org/amigo/term/GO:0071397
Set type: biological process
Association: gene-biological process associations from curated gene annotations
Measurement: association by literature curation

Genes (13):
LRP8, GPLD1, LRP6, CYP7A1, ABCA1, APOE, HMGCS1, SMO, MLC1, OSBPL7, AACS, PTCH1, INHBA
